# PD089676

Organism: Homo sapiens
Source: Probes & Drugs

Targets (10):
- CHRNA1 (cholinergic receptor nicotinic alpha 1 subunit): cellular pActivity 8.7
- CHRNA3 (cholinergic receptor nicotinic alpha 3 subunit): cellular pActivity 9.15
- CHRNA4 (cholinergic receptor nicotinic alpha 4 subunit): cellular pActivity 8.11
- CHRNB1 (cholinergic receptor nicotinic beta 1 subunit): cellular pActivity 8.7
- CHRNB2 (cholinergic receptor nicotinic beta 2 subunit): cellular pActivity 8.11
- CHRNB4 (cholinergic receptor nicotinic beta 4 subunit): cellular pActivity 9.15
- CHRND (cholinergic receptor nicotinic delta subunit): cellular pActivity 8.7
- CHRNG (cholinergic receptor nicotinic gamma subunit): cellular pActivity 8.7
- SLC6A2 (solute carrier family 6 member 2): cellular pActivity 6.33
- SLC6A3 (solute carrier family 6 member 3): cellular pActivity 7.25
